HIC2 (HIC ZBTB transcriptional repressor 2)
Homo sapiens, ChEA3 tissue library, prostate

Content: genes co-expressed with the factor in samples of this tissue

Co-expressed genes (300):
FOXE1, AMOTL2, BID, GPC1, ZNF488, CNN2, GALNT14, NPBWR1, RAB34, ANKRD33B, PI4KAP2, JOSD1, LDLR, RELB, PDXK, GPRC5A, SSH1, PVR, DEDD2, SEMA4B, MISP, MED15, TNFRSF1A, KIFC3, NFKBIE,
RNF216, TJP2, CHRNB1, ZNF574, ZDHHC8, MAFG, MAP3K9, GNL1, REXO1, TOR4A, MELTF, GPS2P1, DTX2, NKX2-8, MAFK, SBK3, TRAM2, NXN, B4GALNT1, IL27RA, FBXL19, ZNF219, CRIM1, ELF4, RUSC2,
AL133244.1, EZR, ICAM1, SMOX, EGLN2, MIER2, PPARD, OSMR, AXL, ANKS6, C2CD4C, LY6K, H3C8, XXBAC-BPG246D15.9, INF2, CERCAM, KRT19P1, KIRREL1, IST1, MEAK7, LAMA1, PIAS4, CNN2P4, MTCL1, VSIR,
TRIO, AJUBA, UCHL1, IGFBPL1, CAVIN1, CHST7, AKR1B1, RP11-1166P10.1, AIFM2, CALHM3, CST6, ATXN1L, BARHL2, AGPAT2, KIRREL2, NKX1-2, EXT1, SEMA6B, RELT, MICAL3, MTCO1P42, FZR1, FRMD8, VAC14, TRIP10,
TRAF2, CD70, RBMS2, SPINDOC, CRKL, CMIP, RAB11FIP5, FSTL3, FBXO17, PLPPR3, FLII, RGS19, TRIM16, SRF, TTC7A, SLC16A13, SLC6A6, NTN1, NPLOC4, SMAD3, PDE4A, NKX2-1, LRFN4, FBXL12, BCAR1,
CARD19, CHST3, TIAM1, NCEH1, SUSD1, NIBAN2, TMEFF1, ZDHHC7, NAB2, ADD2, LMNB2, PDE8A, ABCC10, MAP3K14, HELZ2, LHX1, UGCG, ARHGAP23, PHF19, C19orf33, MBOAT1, LLGL1, PLIN3, AMFR, CCDC187,
KHDC1L, GRAMD1B, NFKB2, ADAMTSL5, MFSD12, TAP2, LZTR1, SHB, EFHD2, TNIP1, CH507-9B2.5, EIF3C, CCDC97, SYDE1, SLC16A5, CYP26B1, PTGES, ATXN7L3, CMTM3, GNA12, SLC39A1, HLA-H, PROSER2, EHD4, TNS3,
VOPP1, MGAT5B, MMP17, SCRN1, ALPG, CNTNAP1, SLFN11, RCE1, TICAM1, FMNL1, CARM1, RP5-961K14.1, CGAS, PTPN14, ABHD15, PPP1R26, DNM1, SAMD4B, RHBDF2, ARHGEF1, SDR42E1, TBC1D22B, TMEM259, GTF3C5, SDC4,
PLEKHG6, CDC42EP1, MYOF, LHX5, PAK6, RP11-259P6.3, ILRUN, DMAC2, TBC1D22A, HNRNPUL1, BCL3, HMGA1, PPP1R18, STRN4, CLCF1, DAGLB, PML, PGS1, DUSP5, PYGL, PTPRE, PRX, TUBB6, AXIN1, HORMAD2,
FBXO27, FBXO34, PNMA2, BTG4, DMKN, H1-1, CEBPB, SHC1, CAPN15, PPT2, TEAD1, RFLNB, FHOD1, TNIP2, PISD, IL11, TCF3, LEMD2, NPC1, NHS, MBTPS1, ITPKA, ITPR3, SMG9, DAPK3,
CH507-42P11.8, UBASH3B, DUSP13B, OSGIN1, CT83, CHST15, LATS2, ADCY3, JDP2, DPP9, FZD2, TINAGL1, TSC22D2, CDC34, IER5, SIK3, ARHGEF18, TRIM47, BCAT1, TAPBP, MYO9B, SIRT7, CDKN2A, TLNRD1, PITPNM2,
SCAF4, NFKBIB, RARA, RPL31P11, SBNO2, BCL9L, NAGS, TRNP1, IER3, ARHGAP27, NECTIN2, H2BC10, MSLN, ASXL1, TGM2, ERF, TRAPPC10, DHX34, DCAF15, WDR4, CARD11, ARHGAP45, TRIP6, POLG, LRRC8A
